myeloid leukocyte activation
Mus musculus, miEAA, miRPathDB GO Biological process mature

microRNAs (2):
mmu-miR-568 mmu-miR-1948-3p
